Relations of Homo sapiens PBXIP1 in curated interaction databases, through Pathway Commons

PBXIP1 interacts with ABCD1 (BioGRID) [PMID 33961781]; ABCD3 (BioGRID) [PMID 33961781]; ACSL3 (BioGRID) [PMID 33961781]; ADAM30 (BioGRID) [PMID 33961781]; AHCY (IntAct) [PMID 28877994]; ALG8 (BioGRID) [PMID 33961781]; ARFGEF2 (BioGRID) [PMID 33961781]; ASCC3 (HPRD) [PMID 17000644]; ATAD3B (BioGRID) [PMID 33961781]; ATP13A2 (BioGRID) [PMID 33961781]; ATP23 (BioGRID) [PMID 33961781]; ATP9A (BioGRID) [PMID 33961781]; ATR (BioGRID) [PMID 33961781]; ATXN2 (HPRD) [PMID 17000644]; ATXN2L (HPRD) [PMID 17000644]; B3GALT6 (BioGRID) [PMID 33961781]; B3GAT3 (IntAct/BioGRID) [PMID 26186194, 28514442, 33961781]; BCAP29 (BioGRID) [PMID 33961781]; BCAP31 (BioGRID) [PMID 34079125]; BCAR1 (IntAct) [PMID 28007913]; BRINP1 (BioGRID) [PMID 26186194]; BRPF1 (IntAct/BioGRID) [PMID 20211142]; BTNL9 (BioGRID) [PMID 33961781]; CA9 (BioGRID) [PMID 28692057]; CAMLG (IntAct/BioGRID) [PMID 32296183].
PBXIP1 interacts with CANX (BioGRID) [PMID 35271311]; CAPN2 (BioGRID) [PMID 25486428]; CBLN4 (BioGRID) [PMID 33961781]; CCDC127 (BioGRID) [PMID 33961781]; CCDC138 (BioGRID) [PMID 33961781]; CCDC85B (IntAct/BioGRID/HPRD) [PMID 16189514]; CCNC (IntAct/BioGRID) [PMID 25416956, 33961781]; CD1A (BioGRID) [PMID 33961781]; CDHR4 (BioGRID) [PMID 33961781]; CDK19 (BioGRID) [PMID 33961781]; CDK8 (BioGRID) [PMID 33961781]; CDKN1B (IntAct/BioGRID) [PMID 34591612]; CFC1 (BioGRID) [PMID 33961781]; CHRM3 (IntAct/BioGRID) [PMID 28514442]; CHRNA9 (IntAct/BioGRID) [PMID 26186194, 28514442, 33961781]; CISD2 (BioGRID) [PMID 33961781]; CLEC12A (IntAct/BioGRID) [PMID 26186194, 28514442, 33961781]; CLEC12B (BioGRID) [PMID 33961781]; CLEC2B (BioGRID) [PMID 33961781]; CLEC4F (BioGRID) [PMID 33961781]; CLK3 (HPRD) [PMID 17000644]; CMSS1 (BioGRID) [PMID 33961781]; COMTD1 (IntAct/BioGRID) [PMID 26186194, 28514442, 33961781]; CST11 (BioGRID) [PMID 33961781]; CTTN (IntAct) [PMID 28877994].
PBXIP1 interacts with CTU1 (BioGRID) [PMID 33961781]; CTU2 (BioGRID) [PMID 33961781]; CUX1 (BioGRID) [PMID 33961781]; CYB5D2 (BioGRID) [PMID 33961781]; DAXX (IntAct/BioGRID) [PMID 25416956]; DDB2 (HPRD) [PMID 17000644]; DEF6 (IntAct/BioGRID) [PMID 25416956]; DERL1 (BioGRID) [PMID 34079125]; DIPK1A (BioGRID) [PMID 33961781]; DIPK2A (BioGRID) [PMID 33961781]; DISC1 (IntAct/BioGRID) [PMID 29961565]; DNAJB9 (BioGRID) [PMID 33961781]; DNAJC1 (BioGRID) [PMID 33957083]; DNAJC25 (BioGRID) [PMID 33957083]; DPPA2 (IntAct/BioGRID/HPRD) [PMID 16189514]; DPY19L1 (BioGRID) [PMID 33961781]; DPY19L3 (BioGRID) [PMID 33961781]; DSCR9 (IntAct) [PMID 35914814]; DUOX1 (BioGRID) [PMID 33961781]; ECEL1 (BioGRID) [PMID 33961781]; EDEM2 (BioGRID) [PMID 33961781]; EDEM3 (BioGRID) [PMID 33961781]; ELOVL5 (BioGRID) [PMID 34079125]; ENTPD2 (BioGRID) [PMID 33961781]; EPHA1 (IntAct/BioGRID) [PMID 28514442, 33961781].
PBXIP1 interacts with EPHX4 (BioGRID) [PMID 33961781]; ESR1 (IntAct/DIP/BioGRID) [PMID 17043237, 31527615]; ESR2 (BioGRID) [PMID 29509190]; EXOG (BioGRID) [PMID 33961781]; FAM20B (BioGRID) [PMID 33961781]; FAM98A (HPRD) [PMID 17000644]; FAS (BioGRID) [PMID 34917906]; FIBIN (BioGRID) [PMID 33961781]; FUT8 (BioGRID) [PMID 33961781]; GABARAPL1 (IntAct/BioGRID) [PMID 32296183]; GGH (BioGRID) [PMID 33961781]; GHITM (BioGRID) [PMID 33961781]; GMCL1 (IntAct/BioGRID) [PMID 21516116, 25416956, 32296183, 33961781]; GOLIM4 (BioGRID) [PMID 33961781]; GPIHBP1 (BioGRID) [PMID 33961781]; GPR45 (BioGRID) [PMID 33961781]; GRAMD4 (BioGRID) [PMID 33961781]; GRB2 (IntAct/BioGRID) [PMID 18230642, 18624398]; HKDC1 (BioGRID) [PMID 33961781]; HLA-DRA (BioGRID) [PMID 33961781]; HLA-E (IntAct/BioGRID) [PMID 26186194, 28514442, 33961781]; HLA-G (BioGRID) [PMID 33961781]; HSCB (IntAct/BioGRID) [PMID 28380382]; HSD17B11 (BioGRID) [PMID 34079125]; HSD3B7 (BioGRID) [PMID 34079125].
PBXIP1 interacts with HTATSF1 (BioGRID) [PMID 33961781]; IKBKG (BioGRID) [PMID 24488098]; IL5RA (BioGRID) [PMID 33961781]; ITM2C (BioGRID) [PMID 33961781]; KCNN4 (BioGRID) [PMID 33961781]; KIDINS220 (BioGRID) [PMID 33961781]; KIF14 (BioGRID) [PMID 33961781]; KLK15 (BioGRID) [PMID 33961781]; KRTAP10-6 (IntAct/BioGRID) [PMID 32296183]; LBX1 (HPRD) [PMID 17000644]; LCA5L (IntAct/BioGRID) [PMID 32296183]; LEMD2 (BioGRID) [PMID 33961781]; LETMD1 (BioGRID) [PMID 33961781]; LPAR2 (BioGRID) [PMID 33961781]; LRPAP1 (HPRD) [PMID 17000644]; LRRC59 (BioGRID) [PMID 34079125]; MACO1 (BioGRID) [PMID 33961781]; MAN2A2 (BioGRID) [PMID 33961781]; MCAT (HPRD) [PMID 17000644]; MDFI (IntAct/BioGRID) [PMID 19060904, 29892012, 31515488]; MDM2 (BioGRID) [PMID 24488098]; MEIS1 (HPRD) [PMID 17000644]; MFAP4 (BioGRID) [PMID 33961781]; MGAT4C (IntAct/BioGRID) [PMID 28514442]; MORF4L1 (IntAct/BioGRID) [PMID 25416956].
PBXIP1 interacts with MPPE1 (IntAct/BioGRID) [PMID 28514442, 33961781]; MUL1 (BioGRID) [PMID 33961781]; MYO10 (BioGRID) [PMID 33961781]; MYO1D (BioGRID) [PMID 33961781]; MYO5A (BioGRID) [PMID 33961781]; NAPA (IntAct) [PMID 28877994]; NAPG (IntAct) [PMID 28877994]; NBN (BioGRID) [PMID 33961781]; NCOR2 (HPRD) [PMID 17000644]; NCR3 (BioGRID) [PMID 33961781]; NOC2L (BioGRID) [PMID 33961781]; NTRK1 (BioGRID) [PMID 25921289]; NUFIP2 (HPRD) [PMID 17000644]; OGDH (HPRD) [PMID 17000644]; OMA1 (BioGRID) [PMID 33961781]; OTULINL (BioGRID) [PMID 31056421]; P2RX5 (IntAct/BioGRID) [PMID 28514442, 33961781]; P2RY6 (IntAct/BioGRID) [PMID 30833792]; PACC1 (IntAct/BioGRID) [PMID 28514442, 33961781]; PCBD2 (IntAct/BioGRID) [PMID 20211142]; PHGDH (IntAct) [PMID 28877994]; PI15 (BioGRID) [PMID 33961781]; PIGW (BioGRID) [PMID 33961781]; PIK3R1 (IntAct/DIP) [PMID 17043237]; PLD6 (BioGRID) [PMID 33961781].
PBXIP1 interacts with PLEKHA7 (IntAct) [PMID 28877994]; PML (HPRD) [PMID 17000644]; PNKD (IntAct/BioGRID) [PMID 26186194, 28514442, 33961781]; PPTC7 (IntAct/BioGRID) [PMID 32296183]; PRG2 (BioGRID) [PMID 33961781]; PRKAA2 (BioGRID) [PMID 19616115]; PRKDC (BioGRID) [PMID 33961781]; PTGER3 (IntAct/BioGRID) [PMID 26186194, 28514442, 33961781]; PTGES2 (BioGRID) [PMID 33961781]; PTK2 (BioGRID) [PMID 25486428]; RBM33 (HPRD) [PMID 17000644]; RDH14 (BioGRID) [PMID 33961781]; REEP5 (BioGRID) [PMID 34079125]; RIGI (BioGRID) [PMID 32513696]; RLF (HPRD) [PMID 17000644]; RMDN3 (BioGRID) [PMID 33961781]; RNF2 (BioGRID) [PMID 24457600]; RNF4 (BioGRID) [PMID 29180619]; RPN1 (IntAct/BioGRID) [PMID 28877994, 34079125]; RPN2 (BioGRID) [PMID 34079125]; RPRD1B (IntAct) [PMID 28877994]; RPSA (IntAct) [PMID 28877994]; RRBP1 (IntAct) [PMID 28877994]; RRP12 (BioGRID) [PMID 33961781]; RSPRY1 (IntAct) [PMID 28877994].
PBXIP1 interacts with SACM1L (BioGRID) [PMID 33961781]; SAFB (IntAct) [PMID 28877994]; SCARA3 (IntAct/BioGRID) [PMID 26186194, 28514442, 33961781]; SDC4 (IntAct) [PMID 28877994]; SDF2L1 (BioGRID) [PMID 33961781]; SEC13 (IntAct) [PMID 28877994]; SEC23A (IntAct) [PMID 28877994]; SEC23B (IntAct) [PMID 28877994]; SEC24C (IntAct) [PMID 28877994]; SEC61B (BioGRID) [PMID 32788342, 34079125]; SEC62 (BioGRID) [PMID 34079125]; SEH1L (IntAct) [PMID 28877994]; SELENON (BioGRID) [PMID 33961781]; SEMA7A (IntAct) [PMID 28877994]; SEPHS1 (IntAct) [PMID 28877994]; SEPTIN2 (IntAct) [PMID 28877994]; SEPTIN7 (IntAct) [PMID 28877994]; SERPINH1 (IntAct) [PMID 28877994]; SET (IntAct) [PMID 28877994]; SETD1A (IntAct) [PMID 28877994]; SF1 (IntAct) [PMID 28877994]; SFPQ (IntAct) [PMID 28877994]; SGF29 (IntAct) [PMID 28877994]; SGTA (IntAct/BioGRID) [PMID 25416956, 28877994, 31515488]; SH3GL1 (IntAct) [PMID 28877994].
PBXIP1 interacts with SH3KBP1 (IntAct) [PMID 28877994]; SHKBP1 (IntAct) [PMID 28877994]; SIPA1L3 (IntAct) [PMID 28877994]; SLBP (IntAct) [PMID 28877994]; SLC15A3 (IntAct/BioGRID) [PMID 30833792]; SLC25A17 (BioGRID) [PMID 33961781]; SLC25A28 (IntAct/BioGRID) [PMID 30833792]; SLC27A1 (BioGRID) [PMID 33961781]; SLC27A4 (BioGRID) [PMID 33961781]; SLC35B2 (BioGRID) [PMID 33961781]; SMN1 (IntAct) [PMID 28877994]; SMN2 (IntAct) [PMID 28877994]; SMTN (IntAct) [PMID 28877994]; SNRNP70 (IntAct) [PMID 28877994]; SNW1 (IntAct) [PMID 28877994]; SNX9 (IntAct) [PMID 28877994]; SORBS1 (IntAct) [PMID 28877994]; SORBS2 (IntAct) [PMID 28877994]; SPG11 (IntAct); SPINT1 (IntAct) [PMID 28877994]; SPN (BioGRID) [PMID 33961781]; SPTAN1 (IntAct) [PMID 28877994]; SPTBN1 (IntAct) [PMID 28877994]; SQSTM1 (IntAct) [PMID 28877994]; SRC (IntAct/DIP) [PMID 17043237, 28877994].
PBXIP1 interacts with SRRM2 (IntAct) [PMID 28877994]; SRRT (IntAct) [PMID 28877994]; SSR1 (IntAct/BioGRID) [PMID 28877994, 34079125]; ST7 (BioGRID) [PMID 29395067]; ST8SIA3 (BioGRID) [PMID 33961781]; STIM1 (BioGRID) [PMID 33961781]; STOML2 (IntAct) [PMID 28877994]; STON2 (IntAct) [PMID 28877994]; STX6 (BioGRID) [PMID 33961781]; STX8 (BioGRID) [PMID 33961781]; SUMO2 (HPRD) [PMID 17000644]; SUMO3 (IntAct) [PMID 17000644]; SYNE3 (BioGRID) [PMID 34079125]; TAB3 (BioGRID) [PMID 24488098]; TACR3 (BioGRID) [PMID 33961781]; TANK (BioGRID) [PMID 24488098]; TAOK2 (BioGRID) [PMID 33961781]; TAPT1 (BioGRID) [PMID 33961781]; TARBP1 (BioGRID) [PMID 33961781]; TBK1 (BioGRID) [PMID 24488098]; TGOLN2 (BioGRID) [PMID 35696571]; TLCD3A (BioGRID) [PMID 33961781]; TMEM106A (BioGRID) [PMID 33961781]; TMEM38B (BioGRID) [PMID 33961781]; TMEM39B (BioGRID) [PMID 33961781].
PBXIP1 interacts with TMT1A (BioGRID) [PMID 34079125]; TNFSF14 (BioGRID) [PMID 33961781]; TOMM40 (HPRD) [PMID 17000644]; TRIM67 (BioGRID) [PMID 36215168]; TSNAX (IntAct/BioGRID/HPRD) [PMID 16189514]; TSR1 (HPRD) [PMID 17000644]; TTI1 (BioGRID) [PMID 33961781]; TXNDC11 (BioGRID) [PMID 33961781]; UBQLN1 (IntAct/BioGRID) [PMID 25416956]; UBQLN4 (IntAct/BioGRID/HPRD) [PMID 16713569]; UGT1A7 (BioGRID) [PMID 33961781]; UNC93B1 (IntAct/BioGRID) [PMID 30833792, 33961781]; UQCC1 (BioGRID) [PMID 33961781]; UQCRH (BioGRID) [PMID 33961781]; UTP20 (BioGRID) [PMID 33961781]; VEGFD (BioGRID) [PMID 33961781]; VTI1B (BioGRID) [PMID 33961781]; WASHC3 (IntAct/BioGRID/HPRD) [PMID 16189514, 19060904, 31515488]; WFS1 (BioGRID) [PMID 33961781]; XPR1 (BioGRID) [PMID 33961781]; XYLT2 (BioGRID) [PMID 33961781]; YME1L1 (BioGRID) [PMID 33961781]; ZFPL1 (BioGRID) [PMID 33961781]; ZMYND8 (IntAct/BioGRID) [PMID 21988832]; ZRANB1 (BioGRID) [PMID 35944360].
PBXIP1 interacts with ZZZ3 (IntAct/BioGRID) [PMID 20211142].